arachidonate metabolic process
Dictyostelium discoideum, Gene Ontology annotations

The chemical reactions and pathways involving arachidonic acid, a straight chain fatty acid with 20 carbon atoms and four double bonds per molecule. Arachidonic acid is the all-Z-(5,8,11,14)-isomer.

Identifier: GO:0019369
Synonyms: arachidonic acid metabolic process; arachidonic acid metabolism
Parent terms: is a long-chain fatty acid metabolic process; is a icosanoid metabolic process; is a unsaturated fatty acid metabolic process; is a olefinic compound metabolic process
Aspect: biological process
Evidence codes: IBA biological aspect of ancestor; IMP mutant phenotype

Genes annotated directly (1):
- plaA (calcium-independent PLA2): acts upstream of or within, IMP PMID:17419997 | involved in, IBA

Genes annotated directly: involved in, IBA (10):
- DDB_G0290225 (patatin family protein)
- DDB_G0292110 (patatin family protein)
- DDB_G0283595 (patatin family protein)
- DDB_G0283553 (patatin family protein)
- DDB_G0278621 (hypothetical protein)
- DDB_G0268346 (patatin family protein)
- DDB_G0292340 (patatin family protein)
- DDB_G0283551 (patatin family protein)
- DDB_G0291354 (hypothetical protein)
- DDB_G0289839 (hypothetical protein)
